human papillomavirus 49: curated Gene Ontology annotations
Source: UniProt-GOA
Evidence codes: IPI physical interaction

protein binding (molecular function, GO:0005515)
- L2 (Minor capsid protein L2): enables, IPI with UniProtKB:A4D2P6 PMID:36115835; enables, IPI with UniProtKB:O75970 PMID:36115835; enables, IPI with UniProtKB:P78352 PMID:36115835
